Transcription factor: TBX15 (T-box transcription factor 15)
Species: Homo sapiens
Database: ChEA3 tissue library, brain
Content: genes co-expressed with the factor in samples of this tissue

Co-expressed genes (300):
AF213884.1, RP11-340I6.4, RSL24D1P6, OSR2, RPL23AP10, RPL19P14, DEFB109B, CPED1, C1QTNF7, GTF2F2P1, FOXL2NB, PCDH18, LRRC37A3, RBM43P1, RP11-317B17.4, ARHGAP24, ZP3RP, PRRX2, NBPF22P, SLC2A2, FHIP1B, PITRM1, CTD-2244C20.1, AC013439.4, TWIST1,
BANF2, PRRX1, TRGVB, RBP5, OR4K11P, TSKS, OR2W1, WNT5A, AC018634.9, COL1A2, RP11-453N3.1, COG5, NDUFB4P11, PLAC8L1, CH17-258A22.4, ELOCP19, LDHAP4, FRG2JP, LUM, ST13P5, HFM1, MME, RP11-174O3.1, XRCC6P2, KANK2,
COL5A2, SEC23IP, RP11-477L16.2, CAPN6, PCOLCE, COL6A3, LHFPL2, CLEC5A, ZNF658, RPL12P11, DDR2, PTGS2, RP11-524C21.1, SERPINA5, GDPD3, EMILIN1, NPR3, SPCS2P3, CNGB3, BNC2, EDNRA, SMIM1, VCAN, COL6A2, ZBTB17,
AC005776.1, SSC5D, ADGRA2, RP11-549L6.2, PDGFRB, FBN1, SERTAD4, TSTD2, SHLD2, RP11-544A12.5, RP11-667M19.5, NID2, ZW10, COL12A1, MEOX2, RPL35P2, EHD2, PHLDB2, CD248, BNIP3P30, C9orf43, DYRK3, OR8C1P, SAGE1, COL5A1,
TGFB1, ZNF223, RNF138P1, GUSBP10, PPIB, OR2A12, TGFB3, RP5-867C24.1, RP1-303A1.1, GLIS1, FXYD5, IGFBP4, ITGA5, LGALS1, P4HB, TBX18, IDH3G, FOXC2, ISLR, TCIRG1, COL7A1, ADAMTSL1, NT5E, ITGA8, APELA,
COL6A1, REXO1L6P, LOXL2, COL3A1, FKBP10, FSTL1, SLC25A6P3, NIBAN2, MMP2, COL14A1, CDON, ABI3BP, RP5-1046G13.2, LAMB1, COL21A1, TIMP1, COPZ2, IGFBP6, LAMA4, COL1A1, PCSK9, GFPT2, RRBP1, HOXD11, EOGT,
SERPINB7, RP11-592H6.3, S100A6, TWIST2, SPINK8, CALU, SVEP1, BIVM, OLFML2B, FRMD6, TBX2, DKK2, CD109, FAT4, MFAP4, DAB2, FBLN1, IGFBP1, RNF19B, RBM8A, BTF3P8, VDAC1P2, SEC61A1, DCN, TRAV26-1,
SEC24D, SEC23A, COL26A1, EMP1, FBLN2, VNN1, DOCK1, WNT16, BCLAF1, TTC21A, CTSK, CFH, COL25A1, SHLD2P3, TGFBR2, PLOD1, HMCN1, OLFM4, CALR, CAVIN3, RRN3P2, FOXL1, ATP7A, EIF3FP3, STC1,
RPL23AP18, AHR, GUSBP12, LOXL1, VAMP5, S100A11, COL16A1, DCBLD2, HGF, ADAM12, EFEMP2, RARG, CREB3L1, CCDC9B, TNMD, XPNPEP2, FBN2, ITGBL1, CHPF2, MVP, FPR2, CAPN2, AC073621.2, ACP3, MXRA5,
ARSI, CSPG4, TRAM2, LOX, PACC1, CAV1, TLN1, RP11-51L5.7, RP11-350D23.4, EHBP1L1, SH2B3, STEAP3, RHOC, TPK1, RP11-419C5.2, NID1, CD68, IL1R1, FKBP9, SMKR1, ANXA1, OLFML2A, ATP8A2P3, SERPINH1, RP11-79P5.10,
PLAU, FAM114A1, SNAI2, BANF1P1, CLMP, P4HA2, ITGB3, INTS13, SRPX, ITGA3, POLR2B, TMPRSS15, COL11A1, SLC4A2, RAC2, UBTFL8, CYP1B1, PLOD2, AC004824.1, AC004824.2, PTGER2, KRT79, IFT38, RPSAP45, KIF26B,
CLIC4, MMP14, CDH11, ANKRD52, FNBP1P1, KCTD12, TBC1D2B, CLCN5, SERPINA6, LDHB, TPM4, ATL3, IQGAP1, UBE2H, IRAK1, COL15A1, SRPX2, TGFBI, ADAMTS2, SMTN, PLSCR4, LIMA1, ITPRIPL2, HOXD13, HDLBP
